GO term: regulation of humoral immune response
Species: Danio rerio
Database: Gene Ontology annotations
Description: Any process that modulates the frequency, rate, or extent of a humoral immune response.
Identifier: GO:0002920
Parent terms: is a regulation of immune response
Regulates: regulates humoral immune response
Child terms with annotated genes: regulation of antimicrobial humoral response (1); positive regulation of humoral immune response (1); regulation of complement activation (4)
Aspect: biological process
Evidence codes: ISS sequence or structural similarity

Genes annotated directly (1):
- spns2 (SPNS lysolipid transporter 2, sphingosine-1-phosphate): involved in, ISS

Further genes annotated to more specific terms (5):
- acod1 (aconitate decarboxylase 1)
- si:ch1073-376c22.1 (si:ch1073-376c22.1)
- si:ch211-215k15.4 (si:ch211-215k15.4)
- si:ch73-359m17.2 (si:ch73-359m17.2)
- susd4 (sushi domain containing 4)
